Organism: Caenorhabditis elegans
Source: WormEnrichr library GO Molecular Function GeneRIF
Set type: genes linked to the term through PubMed papers that mention both

Genes (16):
ain-1, fbf-2, fem-3, gld-2, gld-3, gld-4, lin-41, neg-1, oma-1, oma-2, pab-1, pab-2, pabp-2, pos-1, rnp-8, unc-75

Set: poly(A) binding (GO:0008143)
